# embryonic body morphogenesis

Organism: Gallus gallus
Source: Gene Ontology annotations
Aspect: biological process
Evidence codes: IEA electronic annotation

The process in which the anatomical structures of the embryonic soma are generated and organized.

Genes annotated directly (1):
- OFD1 (OFD1, centriole and centriolar satellite protein): involved in, IEA

Identifier: GO:0010172
Parent terms: is a body morphogenesis; is a embryonic morphogenesis
